Gene set: TECPR2
Species: Homo sapiens
Database: Harmonizome dataset Pathway Commons Protein-Protein Interactions
Description: tectonin beta-propeller repeat containing 2.  (NCBI Entrez Gene Database, 9895)
Link: http://www.ncbi.nlm.nih.gov/gene/9895
Set type: interacting protein
Association: protein-protein associations from low-throughput or high-throughput protein-protein interaction data
Measurement: association by data aggregation

Genes (23):
ANKFY1 NEDD4 PI4K2A MAP1LC3C NCOA7 GABARAPL1 SQSTM1 DNAAF4 ATG4B STBD1 GABARAP FKBP4 ATG7 ATG3 FNBP1 MAP1LC3B UBC NBR1 KEAP1 IPO5 TBC1D15 NIPSNAP2 GABARAPL2
